Organism: Caenorhabditis elegans
Source: Alliance of Genome Resources disease annotations
Evidence codes: IEA electronic annotation

Associated genes (1):
- prp-31 (U4/U6 small nuclear ribonucleoprotein Prp31): implicated via orthology, IEA based on PRPF31 (Hsa), Prp31 (Dme), Prpf31 (Mmu) | implicated, CEA (gk1094) PMID:26490224

Disease: retinitis pigmentosa 11
A retinitis pigmentosa that has material basis in mutation in the PRPF31 gene on chromosome 19q13.
Identifier: DOID:0110408
Synonyms: PRPF31-related condition; PRPF31-RELATED DISORDERS; RP11
Parent terms: is a autosomal dominant disease; is a retinitis pigmentosa
